Relations of Homo sapiens CACNA1S in curated interaction databases, through Pathway Commons

CACNA1S interacts with CCDC106 (IntAct/BioGRID) [PMID 32296183]; CYSRT1 (IntAct/BioGRID) [PMID 32296183]; DVL2 (BioGRID) [PMID 34299191]; MEOX2 (BioGRID) [PMID 32296183]; NHERF4 (IntAct/BioGRID) [PMID 25416956]; PCNA (IntAct) [PMID 26030842]; PPP2R2A (BioGRID) [PMID 22863883]; REL (IntAct/BioGRID) [PMID 32296183]; RIMS2 (HPRD) [PMID 14660679]; RYR1 (HPRD) [PMID 12496092]; SRI (BioGRID/HPRD) [PMID 9668070]; TNKS (IntAct/BioGRID) [PMID 35044719]; TNKS2 (IntAct) [PMID 12080061, 22153077]; YWHAQ (BioGRID) [PMID 20618440]; YWHAZ (IntAct) [PMID 20618440].
CACNA1S is in a complex with CACNB1 (IntAct) [PMID 14681455, 15111104, 16382099]; CACNG1 (IntAct) [PMID 14681455, 15111104, 16382099].